Organism: Homo sapiens
Source: Enrichr library Rare Diseases GeneRIF ARCHS4 Predictions
Set type: genes associated with a disease
Resource: https://www.ncbi.nlm.nih.gov/gene/about-generif

Genes (200):
ACOD1, ACSL1, ADA2, ADGRE2, ADORA2A, AIF1, AMPD3, AOAH, AP5B1, APOBR, AQP9, ARAP1, ARRB2, BCL3, C1QA, C1QC, C3AR1, C5AR1, CASP4, CASP5, CCL3L3, CCR1, CCR5, CCRL2, CD14,
CD163, CD274, CD4, CD40, CD53, CD68, CD86, CEBPB, CHST11, CLEC4E, CMPK2, CSF1R, CTSS, CTSZ, CXCL3, CXCL8, CYBB, CYTH1, CYTH4, DDX60L, DHX58, DRAM1, EFHD2, EHD1, ELF4,
ELL, EMILIN2, EPSTI1, FCER1G, FCGRT, FFAR3, FGR, FMNL1, FOLR2, FTL, GBP1, GBP2, GMIP, GPR132, GPR84, GRAMD1A, GRN, HCK, HCLS1, HELZ2, HLA-A, HLA-E, ICAM1, IER3, IFI30,
IFI35, IFIH1, IFIT2, IFIT3, IFNGR2, IL10, IL10RA, IL15RA, IL1B, IL1RN, IL27, IRAK2, IRF1, IRF5, IRF7, ISG20, ITGAX, KMO, LACTB, LAP3, LAPTM5, LCP1, LCP2, LGALS9, LILRA6,
LILRB1, LILRB2, LILRB3, LILRB4, LILRB5, LITAF, LY96, LYN, MAN2B1, METRNL, MGAT1, MMP19, MOB3C, MPEG1, MSC, MX2, MYO1G, MYO9B, NCF2, NEURL3, NFKB1, NFKB2, NFKBIE, NINJ1, NIPAL4,
NOD2, NPL, OAS1, OAS2, OASL, OGFR, OSCAR, PARP12, PARP14, PFKFB3, PIK3AP1, PIK3R5, PILRA, PIM3, PLAUR, PLEK, PLEKHO1, PLEKHO2, PPP1R18, PRKCD, PSAP, PTAFR, PTGS2, PTPN1, PTPRE,
RAB7B, RASSF5, RELB, RHOG, RNF19B, RSAD2, SBNO2, SERPINB2, SIGLEC1, SIGLEC9, SIRPA, SLAMF1, SLAMF7, SLC15A3, SLC2A6, SLC43A2, SOCS1, SOCS3, SOD2, SPHK1, SPI1, SQOR, SRC, STAT5A, STX11,
TAP1, TBXAS1, TCIRG1, TFEC, THEMIS2, TICAM1, TLR2, TLR8, TNF, TNFAIP2, TNFAIP8, TNFRSF14, TNFRSF1B, TNIP1, TNIP3, TOM1, TRAF1, TRIM25, TYMP, TYROBP, UNC93B1, VASP, VAV1, ZC3H12A, ZNFX1

Gene list: Staphylococcal toxic shock syndrome
